atrioventricular septal defect
Xenopus laevis, Alliance of Genome Resources disease annotations

A congenital heart septal defect characterized by an abnormal or inadequate fusion of the superior and inferior endocardial cushions with the mid portion of the atrial septum and the muscular portion of the ventricular septum, thus allowing extra blood to circulate the lungs.

Identifier: DOID:0050651
Synonyms: Atrioventricular Canal Defect; AVCD; AVC defect; AVSD; ECD; endocardial cushion defect
Parent terms: is a ventricular septal defect; is a atrial heart septal defect
Evidence codes: IEA electronic annotation

Associated genes (5):
- gata4.L (GATA binding protein 4 L homeolog): implicated via orthology, IEA based on GATA4 (Hsa)
- gata6.S (GATA binding protein 6 S homeolog): implicated via orthology, IEA based on GATA6 (Hsa)
- gata6.L (GATA binding protein 6 L homeolog): implicated via orthology, IEA based on GATA6 (Hsa)
- gata4.S (GATA binding protein 4 S homeolog): implicated via orthology, IEA based on GATA4 (Hsa)
- creld1.L (cysteine rich with EGF-like domains 1 L homeolog): implicated via orthology, IEA based on CRELD1 (Hsa)
